Organism: Homo sapiens
Source: miEAA, NPInter mature

microRNAs (50):
- hsa-miR-1197
- hsa-miR-132-3p
- hsa-miR-140-3p
- hsa-miR-143-3p
- hsa-miR-199a-5p
- hsa-miR-199b-5p
- hsa-miR-202-3p
- hsa-miR-212-5p
- hsa-miR-216a-3p
- hsa-miR-217-5p
- hsa-miR-25-3p
- hsa-miR-27b-3p
- hsa-miR-28-3p
- hsa-miR-302a-3p
- hsa-miR-302b-3p
- hsa-miR-302d-3p
- hsa-miR-302e
- hsa-miR-3139
- hsa-miR-326
- hsa-miR-329-3p
- hsa-miR-330-3p
- hsa-miR-331-3p
- hsa-miR-338-3p
- hsa-miR-342-3p
- hsa-miR-363-5p
- hsa-miR-365a-3p
- hsa-miR-365b-3p
- hsa-miR-367-3p
- hsa-miR-372-3p
- hsa-miR-373-3p
- hsa-miR-377-3p
- hsa-miR-381-3p
- hsa-miR-425-5p
- hsa-miR-4770
- hsa-miR-486-3p
- hsa-miR-501-3p
- hsa-miR-502-5p
- hsa-miR-520a-5p
- hsa-miR-520b-3p
- hsa-miR-520c-3p
- hsa-miR-520d-5p
- hsa-miR-520e-3p
- hsa-miR-520f-3p
- hsa-miR-526b-3p
- hsa-miR-542-3p
- hsa-miR-6088
- hsa-miR-652-3p
- hsa-miR-708-3p
- hsa-miR-92a-1-5p
- hsa-miR-92b-3p

microRNA set: NONHSAG001079
